PD227190
Homo sapiens, Probes & Drugs

Targets (11):
- RAB9A (RAB9A, member RAS oncogene family): biochemical pActivity 5.75
- NPC1 (NPC intracellular cholesterol transporter 1): biochemical pActivity 5.4
- LMNA (lamin A/C): biochemical pActivity 4.6
- NFKB2 (nuclear factor kappa B subunit 2): biochemical pActivity 6.15
- MAPT (microtubule associated protein tau): biochemical pActivity 4.6
- FTL (ferritin light chain): biochemical pActivity 4.3
- KDM4E (lysine demethylase 4E): biochemical pActivity 4.45
- NFKB1 (nuclear factor kappa B subunit 1): biochemical pActivity 6.15
- RORC (RAR related orphan receptor C): biochemical pActivity 4.95
- SMN1 (survival of motor neuron 1, telomeric): biochemical pActivity 5.85
- RELA (RELA proto-oncogene, NF-kB subunit): biochemical pActivity 6.15
